Organism: Saccharomyces cerevisiae S288C
Source: Saccharomyces Genome Database phenotype annotations (part 2 of 2)

Genes whose perturbation gives this phenotype, continued:
- REF2: null, systematic mutation set, moderate sensitivity PMID:14661025; null, homozygous diploid, systematic mutation set, moderate growth defect PMID:16729036
- TCP1: conditional, classical genetics, semipermissive temperature (23°C), fail to form colonies at concentrations in excess of 12.5 µg/ml compared to 25 µg/ml for wt PMID:1901944; overexpression, classical genetics, elevated temperature (37°C), hypersensitive PMID:1901944; conditional, systematic mutation set PMID:23390603; 1 more
- ILV1: null, homozygous diploid, competitive growth PMID:16738548
- SND3 (Snd3p): null, systematic mutation set, moderate sensitivity PMID:14661025
- MRPL17: null, homozygous diploid PMID:16157669
- YOR008C-A: null, homozygous diploid PMID:16157669
- PPM1: null, classical genetics PMID:11060018
- SPP2 (spliceosome ATPase-activating subunit SPP2): reduction of function, systematic mutation set PMID:23390603
- YRB1: overexpression, classical genetics, substantially impaired growth relative to wildtype PMID:10454593
- MAL33: null, homozygous diploid, competitive growth PMID:16738548
- VPS71: null, classical genetics PMID:18726008; null, classical genetics, hypersensitive to benomyl; rescued by additional copies of TUB1 or TUB3 PMID:37675603
- IMP21: null, homozygous diploid, competitive growth PMID:16738548
- TRP1: null, homozygous diploid, competitive growth PMID:16738548
- SSN3: null, homozygous diploid PMID:16157669
- SQS1: null, classical genetics PMID:11274415
- CST9: overexpression, classical genetics, independent colony formation or size reduced relative to wildtype PMID:10454593
- SLN1: reduction of function, systematic mutation set PMID:23390603
- ARP3: conditional, systematic mutation set PMID:23390603
- ADH3 (alcohol dehydrogenase ADH3): null, homozygous diploid, competitive growth PMID:16738548
- HEH2: overexpression, systematic mutation set PMID:27551064
- RRN3 (rDNA-binding RNA polymerase I transcriptional factor): null, heterozygous diploid PMID:18245329
- IES6: null, classical genetics, hypersensitive PMID:23207916
- CIN2: null, classical genetics PMID:2407611; null, systematic mutation set, strong sensitivity PMID:14661025; null, homozygous diploid PMID:16157669; 3 more
- RBL2: null, homozygous diploid, competitive growth PMID:16738548
- MCK1: null, classical genetics, permissive temperature (25°C) PMID:2010084; null, homozygous diploid PMID:16157669
- ALR1: reduction of function, systematic mutation set PMID:23390603
- UTP13: overexpression, classical genetics, independent colony formation or size reduced relative to wildtype PMID:10454593; reduction of function, systematic mutation set PMID:23390603
- SHP1: null, classical genetics PMID:23418575
- OPI1 (transcriptional regulator OPI1): null, homozygous diploid, systematic mutation set, moderate growth defect PMID:16729036
- NUP84: null, homozygous diploid PMID:16157669
- YAF9: null, classical genetics PMID:15353583; null, homozygous diploid, competitive growth PMID:16738548; null, classical genetics PMID:18726008
- TIF4631: null, homozygous diploid, systematic mutation set, moderate growth defect PMID:16729036
- BIT61: null, large-scale survey PMID:10407277
- BRE5: null, homozygous diploid, competitive growth PMID:16738548
- NPL6 (Npl6p): null, systematic mutation set, strong sensitivity PMID:14661025
- HOF1: null, systematic mutation set, weak sensitivity PMID:14661025
- YIL102C: null, systematic mutation set, weak sensitivity PMID:14661025
- SAR1: reduction of function, systematic mutation set PMID:23390603
- YOR139C: null, homozygous diploid, systematic mutation set, moderate growth defect PMID:16729036
- PIK1: conditional, systematic mutation set PMID:23390603
- BUR2: overexpression, classical genetics, independent colony formation or size reduced relative to wildtype PMID:10454593
- YCR087C-A (uncharacterized protein): null, homozygous diploid, competitive growth PMID:16738548
- KAR9: null, large-scale survey PMID:16729061; overexpression, systematic mutation set PMID:27551064
- DIB1: reduction of function, systematic mutation set PMID:23390603
- ARP8: null, systematic mutation set, moderate sensitivity PMID:14661025
- YLR140W: reduction of function, systematic mutation set PMID:23390603
- NUP53: unspecified, classical genetics PMID:23177738
- SNU114: conditional, systematic mutation set PMID:23390603
- KAP123: null, homozygous diploid, systematic mutation set, moderate growth defect PMID:16729036; null, classical genetics PMID:19761543
- APJ1: null, homozygous diploid, competitive growth PMID:16738548
- CDH1: null, systematic mutation set, moderate sensitivity PMID:14661025
- SPS18: null, homozygous diploid, competitive growth PMID:16738548
- ATG11: null, systematic mutation set, moderate sensitivity PMID:14661025; null, heterozygous diploid PMID:18245329
- SEC22: null, homozygous diploid, competitive growth PMID:16738548; conditional, systematic mutation set PMID:23390603
- MTR3: reduction of function, classical genetics PMID:21919057
- UNG1 (uracil-DNA glycosylase): null, homozygous diploid, competitive growth PMID:16738548
- YCR087W: null, homozygous diploid, competitive growth PMID:16738548
- MAL31: null, homozygous diploid, competitive growth PMID:16738548
- SEC3: reduction of function, systematic mutation set PMID:23390603
- YRA1: reduction of function, classical genetics PMID:15584090
- PNO1: reduction of function, systematic mutation set PMID:23390603
- TUB2: reduction of function, classical genetics PMID:21042413; reduction of function, systematic mutation set PMID:23390603; reduction of function, classical genetics PMID:28013290; 3 more
- FLR1: null, classical genetics PMID:10572257; null, homozygous diploid, competitive growth PMID:16738548
- MFA1: null, systematic mutation set, weak sensitivity PMID:14661025
- PTC6: null, homozygous diploid, competitive growth PMID:16738548
- CTF4: null, homozygous diploid PMID:16157669
- NDC80: reduction of function, classical genetics PMID:19822728; reduction of function, classical genetics PMID:23637466; reduction of function, classical genetics, YPD | permissive (23°C) PMID:31919192
- SSE1: null, homozygous diploid PMID:16157669
- POP2: null, systematic mutation set, strong sensitivity PMID:14661025; null, homozygous diploid, systematic mutation set, strong growth defect PMID:16729036
- PAR32: null, homozygous diploid, competitive growth PMID:16738548
- YNG2: null, classical genetics PMID:15353583; null, classical genetics PMID:20635087
- PAC10: null, classical genetics PMID:9463374; null, classical genetics PMID:14573467; null, systematic mutation set, strong sensitivity PMID:14661025; 1 more
- FAA1: null, homozygous diploid, competitive growth PMID:16738548
- UGA2 (succinate-semialdehyde dehydrogenase (NAD(P)(+))): null, homozygous diploid, competitive growth PMID:16738548
- CDC11: conditional, systematic mutation set PMID:23390603
- PSE1: conditional, systematic mutation set PMID:23390603
- TVS1 (Tvs1p): null, homozygous diploid, competitive growth PMID:16738548
- UMP1: null, systematic mutation set, weak sensitivity PMID:14661025
- LAT1: null, homozygous diploid, competitive growth PMID:16738548
- TRP3: null, homozygous diploid, competitive growth PMID:16738548
- LDB16 (Ldb16p): null, systematic mutation set, weak sensitivity PMID:14661025
- YMR031W-A: null, systematic mutation set, moderate sensitivity PMID:14661025; null, homozygous diploid, competitive growth PMID:16738548
- SNF8: null, homozygous diploid, competitive growth PMID:16738548
- VPS25: null, homozygous diploid, competitive growth PMID:16738548
- VPS72: null, homozygous diploid, competitive growth PMID:16738548
- MTR10: reduction of function, classical genetics PMID:21919057; reduction of function, systematic mutation set PMID:23390603
- CIN4: null, classical genetics PMID:2407611; null, systematic mutation set, moderate sensitivity PMID:14661025; null, large-scale survey PMID:16729061; 1 more
- BUB3: null, systematic mutation set, strong sensitivity PMID:14661025; null, large-scale survey PMID:16729061
- CSM3: null, classical genetics PMID:16219777
- MRC1 (chromatin-modulating protein MRC1): null, classical genetics PMID:16219777; null, heterozygous diploid PMID:18245329
- BIK1 (Bik1p): null, systematic mutation set, weak sensitivity PMID:14661025; null, homozygous diploid PMID:16157669; null, large-scale survey PMID:16729061
- RVS167: null, homozygous diploid, systematic mutation set, strong growth defect PMID:16729036
- PDA1: null, homozygous diploid, competitive growth PMID:16738548
- ARP6: null, systematic mutation set, weak sensitivity PMID:14661025; null, homozygous diploid, systematic mutation set, moderate growth defect PMID:16729036; null, homozygous diploid, competitive growth PMID:16738548
- YML094C-A: null, systematic mutation set, strong sensitivity PMID:14661025
- RPL40A: null, homozygous diploid, competitive growth PMID:16738548
- HIP1: reduction of function, systematic mutation set PMID:23390603
- ARC18: null, homozygous diploid PMID:16157669
- YHC1: conditional, systematic mutation set PMID:23390603
- PAN3 (PAN-complex poly(A)-binding subunit PAN3): null, homozygous diploid, competitive growth PMID:16738548
- YCG1: unspecified, classical genetics PMID:27463097
- VPS36 (ESCRT-II subunit protein VPS36): null, homozygous diploid, competitive growth PMID:16738548
- ASE1: null, classical genetics, growth defect at 5 uM/ml compared to 15 uM/ml for wt PMID:7559759
- PAN2: null, homozygous diploid, competitive growth PMID:16738548
- YSH1: reduction of function, systematic mutation set PMID:23390603
- MIF2: conditional, systematic mutation set PMID:23390603; conditional, classical genetics, permissive temperature (30°C), benomyl hypersensitive PMID:36736323; conditional, classical genetics, permissive temperature (30°C) PMID:36736323
- MTR2: reduction of function, classical genetics PMID:21919057
- CDC28: conditional, systematic mutation set PMID:23390603
- LAS17: conditional, systematic mutation set PMID:23390603
- RRP4: conditional, classical genetics, permissive temperature (25°C) PMID:21919057
- VPS8: null, homozygous diploid, competitive growth PMID:16738548
- SYF1: reduction of function, systematic mutation set PMID:23390603
- TRP2 (anthranilate synthase TRP2): null, homozygous diploid, competitive growth PMID:16738548
- SMC6: conditional, systematic mutation set PMID:23390603
- SME1 (mRNA splicing protein SME1): reduction of function, systematic mutation set PMID:23390603
- STU2: conditional, systematic mutation set PMID:23390603; overexpression, systematic mutation set PMID:27551064; reduction of function, classical genetics, sensitivity to the microtubule poison benomyl is increased relative to wt, but decreased relative to PMID:40576560; 1 more
- YCL001W-A: null, homozygous diploid, competitive growth PMID:16738548
- SHS1: null, systematic mutation set, weak sensitivity PMID:14661025
- GCN5: null, classical genetics PMID:18039853
- ATG15: null, homozygous diploid, competitive growth PMID:16738548
- STU1: conditional, systematic mutation set PMID:23390603
- UBA3: null, homozygous diploid, competitive growth PMID:16738548
- YJR084W: null, systematic mutation set, moderate sensitivity PMID:14661025; null, homozygous diploid, competitive growth PMID:16738548
- TOP1: null, homozygous diploid PMID:16157669
- YDR008C: null, homozygous diploid, competitive growth PMID:16738548
- HTZ1: null, classical genetics PMID:15353583; null, homozygous diploid PMID:16157669; null, classical genetics PMID:18726008
- RPS31: reduction of function, systematic mutation set PMID:23390603
- ACL1: null, homozygous diploid, competitive growth PMID:16738548
- YBR300C: null, homozygous diploid, competitive growth PMID:16738548
- REB1: reduction of function, systematic mutation set PMID:23390603
- NOP13: null, systematic mutation set, weak sensitivity PMID:14661025; null, homozygous diploid, competitive growth PMID:16738548
- RHB1 (putative GTPase RHB1): null, homozygous diploid, competitive growth PMID:16738548
- CDC25: conditional, systematic mutation set PMID:23390603
- CDC36: conditional, systematic mutation set PMID:23390603
- EAP1: null, systematic mutation set, strong sensitivity PMID:14661025
- RHO2: null, classical genetics PMID:9348527
- TRA1: dominant negative, classical genetics PMID:20635087
- RSC2 (Rsc2p): null, classical genetics, hypersensitive PMID:21098112
- HIM1: null, homozygous diploid, competitive growth PMID:16738548
- PHO85: null, homozygous diploid PMID:16157669
- RMI1: null, classical genetics PMID:17571075
- PDE2: null, homozygous diploid, competitive growth PMID:16738548
- RRP6: null, homozygous diploid PMID:16157669
- RPN4 (stress-regulated transcription factor RPN4): null, homozygous diploid, systematic mutation set, moderate growth defect PMID:16729036
- KRE28: null, systematic mutation set, strong sensitivity PMID:14661025; null, homozygous diploid, systematic mutation set, strong growth defect PMID:16729036
- CKS1: conditional, systematic mutation set PMID:23390603
- THP3: null, homozygous diploid, competitive growth PMID:16738548
- HOP1: null, heterozygous diploid PMID:18245329
- CTK1: null, systematic mutation set, weak sensitivity PMID:14661025
- CCT3: reduction of function, systematic mutation set PMID:23390603
- DCC1: null, systematic mutation set, weak sensitivity PMID:14661025; null, classical genetics PMID:16219777
- YDR053W: reduction of function, systematic mutation set PMID:23390603
- PCM1: reduction of function, systematic mutation set PMID:23390603
- SLI15: reduction of function, classical genetics PMID:24558497
- HCM1: null, homozygous diploid PMID:16157669
- NPA3: reduction of function, classical genetics, slower rate of proliferation of the C-terminal truncation mutant treated with 10 μg/ml benomyl and c PMID:27965115; reduction of function, classical genetics, hypersensitive; growth of the mutant is completely inhibited by sublethal concentrations of benomyl PMID:20855544
- INO80: null, classical genetics, hypersensitive PMID:23207916
- VMA6: null, homozygous diploid, systematic mutation set, moderate growth defect PMID:16729036
- MTC6 (Mtc6p): null, homozygous diploid, competitive growth PMID:16738548
- TKL1: null, homozygous diploid, competitive growth PMID:16738548
- PAF1: null, classical genetics PMID:12395202
- COF1: reduction of function, systematic mutation set PMID:23390603
- TOF1: null, classical genetics PMID:16219777
- SUM1: null, classical genetics PMID:20608984
- RRT14 (Rrt14p): reduction of function, systematic mutation set PMID:34663920
- ARO2: null, homozygous diploid, competitive growth PMID:16738548
- SWC5: null, systematic mutation set, moderate sensitivity PMID:14661025; null, homozygous diploid PMID:16157669; null, homozygous diploid, systematic mutation set, moderate growth defect PMID:16729036; 1 more
- HOS2: null, systematic mutation set, weak sensitivity PMID:14661025
- RBK1: null, homozygous diploid, competitive growth PMID:16738548
- SER2: null, homozygous diploid, competitive growth PMID:16738548; null, classical genetics, increased benomyl sensitivity based on a reduction in growth relative to the wt strain PMID:42552870
- HSF1: conditional, systematic mutation set PMID:23390603
- CEG1: reduction of function, systematic mutation set PMID:23390603
- IRC15: null, homozygous diploid PMID:16157669
- HIR1 (Hir1p): null, homozygous diploid PMID:16157669
- ARC40: reduction of function, systematic mutation set PMID:23390603
- LIA1: null, classical genetics PMID:14767070; null, homozygous diploid, competitive growth PMID:16738548
- SGO1: null, systematic mutation set, strong sensitivity PMID:14661025; null, homozygous diploid, increased sensitivity to benomyl relative to wt PMID:17024086; reduction of function, classical genetics PMID:32810145
- ZWF1: null, homozygous diploid, competitive growth PMID:16738548
- BBP1: conditional, systematic mutation set PMID:23390603
- UFD2: null, classical genetics, reduced fitness relative to wt PMID:22045814
- CMD1: reduction of function, systematic mutation set PMID:23390603
- RPC37: reduction of function, systematic mutation set PMID:23390603
- BUB2: null, homozygous diploid, systematic mutation set, moderate growth defect PMID:16729036
- JNM1: null, systematic mutation set, weak sensitivity PMID:14661025
- DOA4 (ubiquitin-specific protease DOA4): null, homozygous diploid PMID:16157669
- FIG4: null, homozygous diploid, competitive growth PMID:16738548
- RPE1: null, homozygous diploid, competitive growth PMID:16738548
- NFU1: null, homozygous diploid, competitive growth PMID:16738548
- DLT1: null, homozygous diploid, competitive growth PMID:16738548
- PAP2 (non-canonical poly(A) polymerase PAP2): null, homozygous diploid PMID:16157669
- ATP16: reduction of function, systematic mutation set PMID:23390603
- PRP5: conditional, systematic mutation set PMID:23390603
- PRP11: conditional, systematic mutation set PMID:23390603
- CTF19: null, classical genetics PMID:10189365; unspecified, classical genetics PMID:10189365; null, homozygous diploid PMID:16157669
- ROM2: null, classical genetics PMID:9348527
- TIM50: reduction of function, systematic mutation set PMID:23390603
- HOM2: null, homozygous diploid, competitive growth PMID:16738548
- CTR9: null, classical genetics PMID:12395202
- RRT12: null, homozygous diploid, competitive growth PMID:16738548
- PHO89: null, homozygous diploid, competitive growth PMID:16738548
- PDB1: null, homozygous diploid, competitive growth PMID:16738548
- IPL1: conditional, systematic mutation set PMID:23390603
- RNA1: reduction of function, systematic mutation set PMID:23390603
- CLF1: conditional, systematic mutation set PMID:23390603
- JAC1: reduction of function, systematic mutation set PMID:23390603
- BUD22: null, systematic mutation set, weak sensitivity PMID:14661025
- CRN1: null, classical genetics PMID:9822583
- SCD5: conditional, systematic mutation set PMID:23390603
- APE3: null, homozygous diploid, competitive growth PMID:16738548
- GCR1: reduction of function, systematic mutation set PMID:23390603
- STP22: null, homozygous diploid, competitive growth PMID:16738548
- SMC2: conditional, systematic mutation set PMID:23390603
- REG1: null, homozygous diploid, systematic mutation set, strong growth defect PMID:16729036
- APQ13: null, homozygous diploid PMID:16157669
- CLB2: null, homozygous diploid PMID:16157669
- BEM1: null, homozygous diploid PMID:16157669
- TGL3: null, homozygous diploid, competitive growth PMID:16738548
- STE20: null, homozygous diploid, competitive growth PMID:16738548
- ARC35: conditional, systematic mutation set PMID:23390603
- VPS28: null, homozygous diploid, competitive growth PMID:16738548
- ACO1: null, homozygous diploid, systematic mutation set, moderate growth defect PMID:16729036
- SEC12: reduction of function, systematic mutation set PMID:23390603
- CDC53: conditional, systematic mutation set PMID:23390603
- DIS3: reduction of function, classical genetics PMID:21919057
- YGR164W: null, homozygous diploid, competitive growth PMID:16738548
- THR4: null, homozygous diploid, competitive growth PMID:16738548
- CHO2: null, homozygous diploid, competitive growth PMID:16738548
- ASK10: null, systematic mutation set, weak sensitivity PMID:14661025
- TRP4: null, homozygous diploid, competitive growth PMID:16738548
- DIP2: reduction of function, systematic mutation set PMID:23390603

Phenotype: resistance to chemicals: decreased (benomyl)
Parent terms: is a resistance to chemicals: decreased
